Organism: Homo sapiens
Source: miEAA, miRPathDB GO Cellular component mature

microRNAs (3):
hsa-miR-1226-3p, hsa-miR-6886-3p, hsa-miR-938

microRNA set: platelet dense tubular network
